Transcription factor: LHX2 (LIM homeobox 2)
Species: Homo sapiens
Database: ChEA3, Enrichr query co-occurrence library
Content: the 300 genes that most often appear with the factor in gene lists submitted for enrichment analysis

Co-occurring genes (297):
AURKB, SOX9, NR2F1, EGR1, CACNA1A, LRIG1, ID4, MEIS2, FOS, LPAR1, NFIB, PAX6, PTP4A3, DLX1, NPTX2, CXCL10, PXDN, BHLHE40, ATF3, NR2F2, EMX2, NCOA3, EGR2, SOX11, HOOK2,
FOXG1, FZD9, SERPINB8, NFIA, HOOK1, DUSP6, NR4A2, CCND2, ZIC2, IGFBP5, OLFM1, JUN, IGFBP3, NFIX, ID2, SOX2, CELSR1, SGK1, NRN1, FGFR3, NELL2, MRTFA, DLX2, LEF1, CADM1,
DDR2, MAFB, HEY1, TINAGL1, DPYSL2, CAMK2N1, NR2E1, PTGS2, KLF4, MSX1, ZBTB16, BCL11A, EGR3, FOSB, WNT7B, NPPC, NTRK2, IGFBP2, BMP7, MLF2, PLPPR3, ONECUT2, PCDH8, CCN1, CNTN1,
CDKN1A, FADS1, COL1A1, VCAN, BMP2, CHD6, THBS1, CCND1, NNAT, TGFB2, ID3, DUSP12, EGFR, GAS1, VIM, DDIT4, RGS20, OTX1, ADM, SLC1A2, BCL11B, FST, PTPRZ1, SOCS2, CXCR4,
PLXNA2, SFRP1, CDH2, MEIS1, FANCA, CCN2, MEF2C, SATB2, SERPINE2, DLEC1, ZIC1, NPTX1, EDNRB, SHOX2, LGALSL, NEUROD1, GJA1, TIMP3, BDNF, CADPS2, DLL1, GADD45B, FABP7, INSM1, EBF1,
CXCL14, CDH4, CXXC1, PCDHB16, ALDH1A3, AKAP12, SLC1A3, EFEMP1, NRCAM, BASP1, GAD1, TUBB2B, JAG1, PLPP3, EGLN3, FEZF2, FN1, GPM6A, PITX2, FGFR1, RTN1, FOXC1, CA2, OSER1, TGFBR3,
JUNB, ANK1, SULF1, EFHD1, GATA3, SLC7A11, HHAT, POU3F2, KIF26B, PRDM16, SDC4, LOXL2, FSCN1, EFNB2, GATD3, PTN, TFAP2A, BTG2, CXCL12, ENPP2, CYP1B1, BHLHE22, NR4A1, ITPKA, ADAMTS1,
NPRL3, HTRA1, GJB2, FJX1, EFNA2, LGALS12, ENC1, POLR2D, RND3, LMO4, TFAP2C, PMEPA1, INHBB, KIF5C, GADD45G, CLU, ALDH1A1, VSIG2, GLDC, ID1, TNC, BCL6, CKB, DUSP5, EPHA4,
CHEK2, FGFR2, MSX2, ITM2C, TESC, STMN2, POU3F1, SIX1, FOXD1, CYP26B1, UNC5B, MYC, TXNIP, FAM107A, POU3F3, PRNP, FLRT2, GLI2, LPL, FZD1, MGLL, TUBB3, CTNND2, EPAS1, PSAT1,
KIT, GPM6B, RGS2, COL5A1, DUSP4, CDKN1C, SOX4, DMRTA2, CNTNAP2, RFX4, ALCAM, APOE, SELENOP, ETV5, ZFP36L1, NEFL, MT2A, ASCL1, HOPX, SOX5, PITX1, SULF2, SEMA6D, NR4A3, GPRC5B,
LMO1, RRM2, LHX9, RORA, PXMP2, WNT5A, SORCS2, HSPB1, MEST, NRP1, ASS1, MARCKSL1, VGF, ABCA1, KHDRBS3, INHBA, FLRT3, NMNAT2, FHL2, TBX2, BCL2, LMX1B, ZEB2, SEMA3C, SHISA2,
NRARP, CHST1, EBF3, EDN1, APCDD1, SOX6, RGMA, NCALD, EN1, SLIT2, LINGO1, PHLDA1, ANGPTL4, TCF7L2, RPRM, MPPED2, LHX6, HECA, CAV1, MAF, FZD2, NDRG2
